# dTMP biosynthetic process

Organism: Rattus norvegicus
Source: Gene Ontology annotations
Aspect: biological process
Evidence codes: IBA biological aspect of ancestor; IDA direct assay; IEA electronic annotation; ISO sequence orthology

The chemical reactions and pathways resulting in the formation of dTMP, deoxyribosylthymine monophosphate (2'-deoxyribosylthymine 5'-phosphate).

Genes annotated directly (6):
- Dctd (dCMP deaminase): involved in, IBA
- Dut (deoxyuridine triphosphatase): acts upstream of or within, ISO | involved in, IEA; ISO
- Rrm1 (ribonucleotide reductase catalytic subunit M1): involved in, ISO
- Rrm2 (ribonucleotide reductase regulatory subunit M2): involved in, ISO
- Shmt1 (serine hydroxymethyltransferase 1): involved in, ISO
- Tyms (thymidylate synthetase): involved in, IDA PMID:9894005; IEA; IBA; ISO

Identifier: GO:0006231
Synonyms: dTMP anabolism; dTMP biosynthesis; dTMP formation; dTMP synthesis
Parent terms: is a pyrimidine deoxyribonucleoside monophosphate biosynthetic process; is a pyrimidine deoxyribonucleotide biosynthetic process; is a dTMP metabolic process
